# cell surface pattern recognition receptor signaling pathway

Organism: Drosophila melanogaster
Source: Gene Ontology annotations
Aspect: biological process
Evidence codes: IC inferred by curator

The series of molecular signals initiated by a ligand binding to a cell surface pattern recognition receptor (PRR). PRRs bind pathogen-associated molecular pattern (PAMPs), structures conserved among microbial species.

Genes annotated directly (1):
- Toll-7 (Toll-7): involved in, IC PMID:22464169

Further genes annotated to more specific terms (2):
- ECSIT (ECSIT)
- Myd88 (Myd88)

Identifier: GO:0002752
Synonyms: cell surface PAMP receptor signaling pathway; cell surface pathogen receptor signaling pathway; cell surface pattern recognition receptor signalling pathway; cell surface PRR signaling pathway
Parent terms: is a innate immune response activating cell surface receptor signaling pathway; is a pattern recognition receptor signaling pathway
Child terms with annotated genes: cell surface toll-like receptor signaling pathway (2)
